Organism: Homo sapiens
Source: DGIdb

Targets (4):
- CYP3A4 (cytochrome P450 family 3 subfamily A member 4): DTC
- HSD17B10 (hydroxysteroid 17-beta dehydrogenase 10): DTC
- SMN1 (survival of motor neuron 1, telomeric): DTC
- SMN2 (survival of motor neuron 2, centromeric): DTC

Compound: 7,3'-DIMETHOXYFLAVONE
